GAD Gene-Disease Associations
Organism: Homo sapiens
Source: Harmonizome
Gene-disease associations curated from genetic association studies

## autoimmune diseases; lymphoproliferative disorders
disease cluster belonging to disease group immune (Genetic Association Database)
Genes: TP53

## hyperhomocysteinemia and cardiovascular disease
disease cluster belonging to disease group cardiovascular (Genetic Association Database)
Genes: MTHFR

## ability to taste phenylthiocarbamide
disease cluster belonging to disease group other (Genetic Association Database)
Genes: TAS2R38

## hpv-associated cervical dysplasia
disease cluster belonging to disease group cancer (Genetic Association Database)
Genes: TNF

## alcohol effects
disease cluster belonging to disease group chemdependency (Genetic Association Database)
Genes: GABRA2

## mild ehlers-danlos syndrome type iv
disease cluster belonging to disease group other (Genetic Association Database)
Genes: COL3A1

## gynecomastia
Genes: CYP19A1

## borderline personality disorder and aggression
disease cluster belonging to disease group psych (Genetic Association Database)
Genes: TPH2

## endothelial-dependent vasolidation
disease cluster belonging to disease group cardiovascular (Genetic Association Database)
Genes: ESR1

## microsomal epoxide hydrolase
disease cluster belonging to disease group immune (Genetic Association Database)
Genes: EPHX1

## attachment disorganization
disease cluster belonging to disease group psych (Genetic Association Database)
Genes: DRD4

## down syndrome; nondisjunction, genetic
disease cluster belonging to disease group developmental (Genetic Association Database)
Genes: MTHFR

## alcoholism; cytogenetic studies
disease cluster belonging to disease group chemdependency (Genetic Association Database)
Genes: ALDH2

## atherosclerosis; hypopituitarism
disease cluster belonging to disease group cardiovascular (Genetic Association Database)
Genes: NOS3

## infertility, male; oligospermia; sex chromosome aberrations
disease cluster belonging to disease group reproduction (Genetic Association Database)
Genes: AR

## nonatopic asthma and food allergy
disease cluster belonging to disease group immune (Genetic Association Database)
Genes: CD14

## hiv disease progression
disease cluster belonging to disease group infection (Genetic Association Database)
Genes: CCR2, CCR5, CXCL12

## allergic disease
disease cluster belonging to disease group immune (Genetic Association Database)
Genes: IFNGR1, LTC4S

## ulcer, gastric
disease cluster belonging to disease group unknown (Genetic Association Database)
Genes: CYP2C19

## altitude sickness
Genes: ACE, ADRB2, EGLN1, EPAS1, NOS3, PPARA

## age at natural menopause
disease cluster belonging to disease group reproduction (Genetic Association Database)
Genes: BMP15, CYP19A1, ESR1, ESR2, FSHR, NRIP1

## irritant contact dermatitis
Genes: TNF

## blepharospasm; dystonia; dystonic disorders; torticollis
disease cluster belonging to disease group unknown (Genetic Association Database)
Genes: TOR1A

## creutzfeldt-jakob disease
OMIM mapping confirmed by DO. [SN]. (Human Disease Ontology, DOID_11949)
Genes: APOE, PRND, PRNP, STMN2

## chronobiology disorders
Genes: PER2, PER3, VIPR2

## affective disorders/ suicide
disease cluster belonging to disease group psych (Genetic Association Database)
Genes: ABCG1

## myotonic dystrophy type 1
A myotonic disease that is characterized by progressive muscle wasting and weakness affecting the distal skeletal and smooth muscles of lower legs, hands, neck, and face along with myotonia and cataracts and has_physical_basis_in the autosomal dominant inheritance of the DMPK gene containing an expansion of a CTG trinucleotide repeat in the non-coding region. (Human Disease Ontology, DOID_11722)
Genes: ATN1, ATXN1, ATXN8OS, DMPK, FMR1, HTT

## hypertension; nephropathy
disease cluster belonging to disease group cardiovascular (Genetic Association Database)
Genes: ACSM3

## immunoglobin a nephropathy
disease cluster belonging to disease group other (Genetic Association Database)
Genes: AGT

## stickler syndrome (hereditary arthro-ophthalmopathy)
disease cluster belonging to disease group other (Genetic Association Database)
Genes: COL2A1

